# Abnormal Spatial Working Memory MP:0008428

Organism: Mus musculus
Source: Enrichr library MGI Mammalian Phenotype Level 4 2024
Set type: genes associated with a phenotype
Resource: http://www.informatics.jax.org/

Genes (77):
Gpr88, Zic2, Adra2c, Lnpep, Disc1, Grin2a, Nqo2, Gdi1, C3, Srgap3, Grm7, Hfe, Brinp1, Aldh2, Mapt, Adra1d, Tanc1, Nrdc, Dgkh, Sardh, Comt, Ntrk2, Xpo4, Syngap1, Ids,
Kalrn, Rps7, Hivep2, Tspan7, Shank1, Dgcr8, Pik3r4, Dlgap4, Bace1, Bex3, Gria4, Mecp2, L2hgdh, Iqsec2, Zdhhc7, Foxb1, Nsun5, Lrrc7, Arl6ip5, Grin1, Map2k7, Slc6a8, Tmem108, Ywhaz, Scn1a,
Zc3h14, Tbx1, Wwc1, Ptprz1, Nlgn2, Tcf20, Spred1, Tuba1a, ARMCX5-GPRASP2, Cers1, Apoe, Cbarp, Itm2b, Dgkb, Sorcs3, Otc, Lzts1, Dcdc2a, Rab39b, Stx1a, Kcnh3, Tlr3, Trpc4ap, Atxn1, Eif4h,
Lrrtm1, Dnmt1
